Organism: Macaca mulatta
Source: Gene Ontology annotations
Aspect: molecular function
Evidence codes: IEA electronic annotation

Genes annotated directly (1):
- SMPD3: enables, IEA

GO term: neutral sphingomyelin phosphodiesterase activity
Catalysis of the reaction: H2O + sphingomyelin = ceramide + choline phosphate + H+ in a neutral environment.
Identifier: GO:0061751
Synonyms: neutral SMase; neutral sphingomyelinase
Parent terms: is a sphingomyelin phosphodiesterase activity
